mitochondrial FAD transmembrane transport
Gallus gallus, Gene Ontology annotations

The process in which FAD is transported across a mitochondrial membrane, into or out of the mitochondrion.

Identifier: GO:1990548
Parent terms: is a FAD transmembrane transport
Aspect: biological process
Evidence codes: IEA electronic annotation

Genes annotated directly (1):
- SLC25A32 (solute carrier family 25 member 32): involved in, IEA
